Langerhans cell differentiation
Mus musculus, Gene Ontology annotations

The process in which a precursor cell type acquires the specialized features of a Langerhans cell.

Identifier: GO:0061520
Parent terms: is a myeloid dendritic cell differentiation
Aspect: biological process
Evidence codes: IGI genetic interaction

Genes annotated directly (2):
- Itgb6 (integrin beta 6): acts upstream of or within, IGI with Itgb8 PMID:19118215
- Itgb8 (integrin beta 8): acts upstream of or within, IGI with Itgb6 PMID:19118215
